Organism: Homo sapiens
Source: Harmonizome dataset Pathway Commons Protein-Protein Interactions
Set type: interacting protein
Association: protein-protein associations from low-throughput or high-throughput protein-protein interaction data
Measurement: association by data aggregation

Genes (49):
ANAPC2 ARRB2 CCNF CDH1 CDK1 CDK2 CTSB CUL1 DNM1L EIF3A EIF3C EIF3D EIF3E EIF3F EIF3H EIF3K EIF3L ELAVL1 FECH FZR1 GLRX GRB2 IDH3A KAT5 MCM4
MCM6 MCM7 NONO NR1H4 NUDC OSBPL3 PCMT1 PDIA6 PELO PSIP1 RBMX RRM1 RRM2B RUVBL1 SKP1 SKP2 SUCLA2 TP53 TSG101 TXN TYSND1 UBC UBD UBR4

Gene list: RRM2
ribonucleotide reductase M2. This gene encodes one of two non-identical subunits for ribonucleotide reductase. This reductase catalyzes the formation of deoxyribonucleotides from ribonucleotides. Synthesis of the encoded protein (M2) is regulated in a cell-cycle dependent fashion. Transcription from this gene can initiate from alternative promoters, which results in two isoforms that differ in the lengths of their N-termini. Related pseudogenes have been identified on chromosomes 1 and X. [provided by RefSeq, Sep 2009] (NCBI Entrez Gene Database, 6241)
Link: http://www.ncbi.nlm.nih.gov/gene/6241
